abnormal enteric cholinergic neuron morphology
Mus musculus, Mouse Genome Informatics, Mammalian Phenotype annotations of single-gene genotypes

any structural anomaly of the neurons that utilize acetylcholine as a neurotransmitter and innervate the esophagus, stomach, small and large bowel

Identifier: MP:0001047
Parent terms: is a abnormal cholinergic neuron morphology; is a abnormal enteric neuron morphology

Genes whose perturbation gives this phenotype (1):
- Gdnf (glial cell line derived neurotrophic factor): Gdnf<tm1Lmgd>/Gdnf<tm1Lmgd> PMID:8657307
